# post-chaperonin tubulin folding pathway

Organism: Aspergillus nidulans FGSC A4
Source: Gene Ontology annotations
Aspect: biological process
Evidence codes: IBA biological aspect of ancestor; IEA electronic annotation

Completion of folding of alpha- and beta-tubulin; takes place subsequent to chaperonin-mediated partial folding; mediated by a complex of folding cofactors.

Genes annotated directly (5):
- ANIA_05116 (tubulin-folding cofactor B): involved in, IEA
- ANIA_05531 (putative tubulin-specific chaperone): involved in, IBA
- ANIA_03022 (putative tubulin-specific chaperone c): involved in, IBA; IEA
- ANIA_06176 (putative tubulin-specific chaperone Rbl2): involved in, IEA
- ANIA_00108 (tubulin-specific chaperone D): involved in, IEA

Identifier: GO:0007023
Parent terms: is a tubulin complex assembly
